# male courtship behavior, veined wing generated song production (GO:0045433)

Organism: Drosophila melanogaster
Source: FlyEnrichr library GO Biological Process 2018
Set type: genes annotated to a Gene Ontology biological process

Genes (22):
btv, Alh, aay, Hr39, para, nonA, CG12316, cac, mle, fru, ato, tipE, Tab2, tilB, Moe, corto, Nlg2, slo, dsx, per, tra, FoxP
